microRNA set: Fmo5
Species: Mus musculus
Database: miEAA, miRTarBase mature

microRNAs (8):
- mmu-miR-882
- mmu-miR-362-5p
- mmu-miR-741-3p
- mmu-miR-3473a
- mmu-miR-1943-5p
- mmu-miR-3086-5p
- mmu-miR-509-3p
- mmu-miR-185-5p
